Mxi1 (MAX interactor 1, dimerization protein) (part 1 of 4)
Mus musculus, UniBind robust binding sites

Method: ChIP-seq peaks with a well-placed motif match, within 1000 bases of a transcription start site; from most of the collection's experiments

Genes with a site, most supported first (10090):
Mrpl15, Lypla1, Gm37988, Tcea1, Atp6v1h, ENSMUSG00000097797, Rrs1, Adhfe1, Mybl1, Sgk3, Cops5, Cspp1, Arfgef1, Tram1, Lactb2, Terf1, Stau2, Gm38342, Tmem70, Ly96, Tram2, Gm28287, Lmbrd1, Phf3, Ptp4a1,
Rab23, Bag2, Zfp451, Imp4, Vma22, Ptpn18, ENSMUSG00000100280, Arhgef4, Smim39, Fam168b, Plekhb2, Hs6st1, Uggt1, Kansl3, Cnnm4, Sema4c, Actr1b, Tmem131, Inpp4a, ENSMUSG00000102231, Unc50, Coa5, Tsga10, Gm26805, Lipt1,
Mrpl30, Mitd1, Eif5b, Txndc9, Rev1, Rnf149, Mrps9, Tpp2, Tex30, Wdr75, Nabp1, Gm31812, Stat1, Gls, Nab1, Nemp2, Inpp1, Asnsd1, Gm28551, Asdurf, Stk17b, Ankrd44, Coq10b, ENSMUSG00000103030, Hspd1,
Hspe1, Mob4, Mars2, Kctd18, Sgo2a, Bzw1, Cflar, Wdr12, Nbeal1, Cyp20a1, Abi2, Ino80d, Ino80dos, Creb1, Ccnyl1, 2810408I11Rik, Plekhm3, Pikfyve, Idh1, Bard1, Atic, ENSMUSG00000094050, Tmem169, Pecr, Xrcc5,
Tmbim1, Pnkd, Zfp142, Bcs1l, Ttll4, Cnppd1, Retreg2, Zfand2b, Ankzf1, Atg9a, Tuba4a, Dnajb2, Gm28294, Dnpep, Speg, Gmppa, Mrpl44, Cul3, Agfg1, ENSMUSG00000093782, Mir8096, Cab39, Armc9, Nucleolin, ENSMUSG00000073627,
Pde6d, Cops7b, Gigyf2, Dgkd, Gm19582, Cops8, Lrrfip1, Erfe, Per2, Ift54, Asb1, Hdac4, Ndufa10, Cops9, Rnpepl1, 5033417F24Rik, Mterf4, Gm28535, Pask, Ppp1r7, Hdlbp, Septin2, Sept2, Farp2, Thap4,
Atg4b, Ing5, Fam174a, St8sia4, Gin1, Ppip5k2, Relch, Pign, Tsn, Nifk, Clasp1, Ralb, Gm27184, Tmem185b, Tmem177, Cfap221, Dbi, 3110009E18Rik, Steap3, Insig2, Gm37174, Ccdc93, Ddx18, Actr3, Slc35f5,
Dars1, Mapkapk2, Dyrk3, Rassf5, Srgap2, Fam72a, Slc41a1, Nucks1, Slc45a3, Gm29103, Elk4, Slc60a1, Cdk18, Gm29629, Rbbp5, 6030442K20Rik, Pik3c2b, Snrpe, Atp2b4, Ppfia4, Cyb5r1, Adipor1, Klhl12, Gm37935, Rabif,
Kdm5b, Ppp1r12b, Ube2t, Elf3, Rnpep, Csrp1, Kif21b, Gm15850, Ddx59, 9230116N13Rik, Zfp281, Platr23, Nek7, Dennd1b, Gm37045, Cdc73, Uchl5, Ro60, Gm29170, Rgs2, Pla2g4a, Tpr, Odr4, Ivns1abp, ENSMUSG00000100954,
Swt1, Trmt1l, 2810414N06Rik, Tsen15, Rgl1, Arpc5, Gm46246, Shcbp1l, Dhx9, Glul, Teddm2, Mir8114, Gm9530, Xpr1, Tor1aip2, Abl2, Ralgps2, ENSMUSG00000101905, ENSMUSG00000049881, Rasal2, Rc3h1, Cenpl, Dars2, Prdx6, Mettl13,
Vamp4, Gorab, Scyl3, Slc19a2, Ccdc181, Nme7, Blzf1, Sft2d2, Tiprl, Mpc2, Creg1, Pogk, Tmco1, Aldh9a1, Mgst3, Hsd17b7, 3110045C21Rik, Atf6, ENSMUSG00000053925, Dusp12, Gm26620, Ndufs2, B4galt3, Ppox, Dedd,
Arhgap30, Usf1, Dcaf8, Igsf9, Tagln2, Dusp23, Fh1, Opn3, Chml, Adss2, Desi2, Cox20, ENSMUSG00000086350, Drc8, Smyd3, Tfb2m, Cnst, Sccpdh, Ahctf1, ENSMUSG00000073486, Coq8a, Psen2, Gm31728, Parp1, Acbd3,
Gm38293, H3f3a, H3f3aos, Tmem63a, Nvl, Cnih4, Wdr26, Lbr, Fbxo28, Trp53bp2, ENSMUSG00000073482, ENSMUSG00000102234, Mia3, Taf1a, Dusp10, 1700056E22Rik, Hlx, Mtarc2, Rab3gap2, Iars2, Gm37785, Eprs1, ENSMUSG00000097261, Rrp15, ENSMUSG00000097784,
Smyd2, Rps6kc1, Angel2, Flvcr1, ENSMUSG00000097845, D730003I15Rik, Nenf, Pacc1, Ints7, Dtl, Slc30a1, ENSMUSG00000097416, Gm10516, Gm37055, Utp25, A130010J15Rik, A330023F24Rik, Gm16897, Cr1l, Mthfd1l, Akap12, Zbtb2, Fbxo5, Pcmt1, Katna1,
Ginm1, Ppil4, Tab2, Shprh, Ltv1, Adat2, Pex3, Cited2, Heca, Abracl, Ect2l, Tnfaip3, Ifngr1, Bclaf1, ENSMUSG00000069713, Ahi1, Gm33728, Hbs1l, Sgk1, L3mbtl3, Echdc1, ENSMUSG00000110830, Rnf146, Gm30698, Cenpw,
Trmt11, Hint3, Ncoa7, Hey2, Rwdd1, Nt5dc1, Hdac2, Rev3l, Rpf2, Cdk19, ENSMUSG00000038491, Fig4, Zbtb24, Cep57l1, Sesn1, Afg1l, Ostm1, Sec63, Bend3, Qrsl1, Rtn4ip1, Atg5, Prep, Ascc3, Gopc,
Gm47580, Nus1, Asf1a, Serinc1, Gcc2, Ranbp2, P4ha1, Micu1, Dnajb12, Vsir, Eif4ebp2, Lrrc20, D830039M14Rik, Ppa1, Sar1a, ENSMUSG00000112581, Aifm2, Supv3l1, 4930507D05Rik, Vps26a, Ddx21, Gm47257, Ddx50, Stox1, Ccar1,
Slc25a16, Dna2, Rufy2, Hnrnph3, Pbld2, ENSMUSG00000045391, Sirt1, Jmjd1c, Nrbf2, Gm49454, Rtkn2, Tfam, Ube2d1, Cisd1, Ipmk, Zwint, Specc1l, Snrpd3, Gucd1, Cabin1, Ddt, Gstt2, Mif, Derl3, Smarcb1,
Chchd10, Zfp280b, Lss, Slc19a1, Pofut2, Gm10941, Adarb1, Slx9, Itgb2, Sumo3, Gm49325, Cfap410, Pfkl, Gatd3a, Pwp2, Trappc10, Rrp1, Cstb, Pdxk, Hacl2, Gm47015, Plpp2, Bsg, Gm25794, Polrmt,
Rnf126, Ptbp1, E130317F20Rik, Kiss1r, Abca7, Arhgap45, Polr2e, Gpx4, Stk11, Dazap1, Rps15, Pcsk4, Reep6, Adamtsl5, Gm15124, Gm15123, Mex3d, Mbd3, Uqcr11, Klf16, Adat3, Scamp4, Csnk1g2, Btbd2, Mob3a,
Izumo4, Ap3d1, Dot1l, Sf3a2, Sppl2b, Lsm7, Timm13, Lmnb2, Slc39a3, Sgta, Thop1, Map2k2, Dapk3, ENSMUSG00000053603, Zfr2, Apba3, Mrpl54, Pip5k1c, Mfsd12, Dohh, Nfic, Ncln, Tle6, Gm4924, Uqcc6,
Tdg, Hcfc2, Txnrd1, Chst11, Nopchap1, Washc4, Nuak1, Gm47962, Tcp11l2, Polr3b, ENSMUSG00000097309, Ric8b, Mterf2, Pwp1, Prdm4, Fbxo7, ENSMUSG00000097692, Hsp90b1, ENSMUSG00000092686, ENSMUSG00000054027, Nup37, Parpbp, Washc3, Gnptab, Arl1,
Gm4925, Utp20, Actr6, Tmpo, Nedd1, Snrpf, 4933408J17Rik, Metap2, Nr2c1, Ndufa12, Cep83, Cep83os, Cradd, Socs2, 5730420D15Rik, Mrpl42, Ube2n, Eea1, Atp2b1, Poc1b, Dusp6, Ccdc59, Mettl25, Zdhhc17, Gm48851,
Tbc1d15, Rab3ip, ENSMUSG00000112627, Cct2, Mdm2, Slc35e3, Nup107, Dyrk2, Cand1, Helb, Llph, Lemd3, Tbk1, Xpot, Kics2, Rxylt1, Mirlet7i, ENSMUSG00000112237, Mon2, Usp15, ENSMUSG00000099088, Gm4129, Atp23, Ctdsp2, Tsfm,
Mettl1, Eef1akmt3, Cdk4, Pip4k2c, Dctn2, Gli1, R3hdm2, Shmt2, Nab2, ENSMUSG00000040195, ENSMUSG00000087163, Prim1, Gls2, Spryd4, Timeless, Cs, Coq10a, Nabp2, Esyt1, Gm29585, Pa2g4, Cdk2, Dnajc14, Gdf11, Bloc1s1,
Gm31793, Patz1, Smtn, Morc2a, Tug1, 4921536K21Rik, Dusp18, Slc35e4, Tcn2, Pes1, Mtfp1, Ascc2, Nf2, Nipsnap1, Ewsr1, Rhbdd3, Znrf3, Xbp1, Ccdc117, Mrps24, Urgcp, Ube2d-ps, Polm, Pold2, Ykt6,
Ddx56, Tmed4, Ppia, H2az2, Snora9, Snhg15, Ccm2, Gm24000, Tbrg4, Zpbp, Sec61g, Plek, Ppp3r1, Pno1, Dnaaf10, C1d, Etaa1, ENSMUSG00000086468, Actr2, Cep68, Slc1a4, Sertad2, Lgalsl, Ugp2, Gm12043,
Cct4, Sanbr, Rel, Papolg, ENSMUSG00000084769, Bcl11a, Fancl, Ppp4r3b, Rtn4, Eml6, Sptbn1, Asb3, Erlec1, Bod1, ENSMUSG00000085772, Snrnp25, Rhbdf1, Sh3pxd2b, Ubtd2, Stk10, Fbxw11, Npm1, Pank3, Rars1, Mat2b,
Nudcd2, Hmmr, Slu7, Ttc1, Ublcp1, Rnf145, Clint1, Lsm11, Thg1l, Ifi47, ENSMUSG00000082116, Zfp62, Gm26542, Maml1, Canx, Rufy1, Phykpl, Hnrnpab, Nhp2, Rmnd5b, N4bp3, D930048N14Rik, Sec24a, Xtbd1, Ube2b,
Gm12204, Cdkl3, Skp1, Vdac1, 9530068E07Rik, Hspa4, Aff4, Uqcrq, Septin8, Rad50, Mir7671, Irf1, P4ha2, Rapgef6, Cdc42se2, Hint1, Anxa6, Slc36a1, G3bp1, Galnt10, Larp1, Zfp672, ENSMUSG00000087347, Zfp39, ENSMUSG00000086063,
Rnf187, Guk1, Mrpl55, 2610507I01Rik, 2310033P09Rik, ENSMUSG00000072898, Snap47, Jmjd4, Mprip, Flcn, ENSMUSG00000087249, Cops3, Nt5m, Pemt, Rai1, 4930412M03Rik, Srebf1, Tom1l2, Drc3, Gid4, Atpaf2, Drg2, Llgl1, Mief2, Mir5100,
Top3a, Smcr8, Shmt1, Tmem11, Natd1, Map2k3, Map2k3os, Usp22, Aldh3a2, B9d1, ENSMUSG00000060808, Epn2, Sack1g, Akap10, Adora2b, Zswim7, Ttc19, Pigl, Ncor1, Ubb, ENSMUSG00000087120, Trpv2, Lrrc75a, Mmgt2, Tvp23b,
Elac2, Map2k4, Zkscan6, Tmem220, Pik3r5, Ndel1, Pfas, Tmem107, Vamp2, Per1, Trp53, Fxr2, Mpdu1, Mir1934, Senp3, Tnfsf13os, Nlgn2, Tmem256, Dhx33, Txndc17, 4933427D14Rik, Gm57849, Mybbp1a, Cluh, Mettl16,
Mnt, Tsr1, Dph1, Wdr81, Mir22hg, Pitpna, Crk, Liat1, Rflnb, Tlcd3a, Dbil5, Gemin4, Glod4, Mrm3, Timm22, Blmh, Ssh2, Git1, Taok1, Myo18a, Dhrs13, Dhrs13os, Eral1, Tlcd1, Mir7653,
Spag5, Aldoc, Slc46a1, Sarm1, Poldip2, Vma12, Ift20, Tnfaip1, Tmem97, Ccnq, Lyrm9, Ksr1, Nf1, Utp6, Suz12, Crlf3, Rnf135, Rhot1, Cdk5r1, Myo1d, Cct6b, Zfp830, Lig3, Gm11423, Rffl,
Nle1, Pex12, Taf15, Heatr6, Ddx52, Synrg, Tada2a, Aatf, Mrm1, Dhrs11, 4930502E09Rik, Ggnbp2, Myo19, Pigw, Usp32, Appbp2, Appbp2os, Ppm1d, Bcas3, Brip1, Brip1os, Ints2, Rnft1, Vmp1, Ptrh2,
Cltc, Dhx40, Mmd, Hlf, Cox11, Stxbp4, Mbtd1, Nme2, Nme1, Nme1-nme2, Luc7l3, Rsad1, Acsf2, Lrrc59, Xylt2, Gm11542, Fam117a, Gm11521, Spop, Phb1, Phospho1, ENSMUSG00000085578, 4833417C18Rik, Ube2z, Atp5mc1,
Snx11, Cdk5rap3, D030028A08Rik, Pnpo, Sp2, Scrn2, Mrpl10, Lrrc46, Tbkbp1, Kpnb1, Npepps, Gm11592, Mllt6, Psmb3, Pip4k2b, Mir8102, Lasp1, Fbxl20, Mien1, Gm12352, Ormdl3, Thra, Msl1, Gm12359, Casc3,
Rapgefl1, Wipf2, Smarce1, Eif1, Hap1, Klhl11, Acly, Odad4, Kat2a, Rab5c, Kcnh4, Stat5a, Stat3, Coasy, Mlx, Plekhh3, Coa3, Cntd1, Psme3, Aarsd1, Rundc1, Gm27029, Ptges3l, Rpl27, Nbr1,
Brca1, Arl4d, Etv4, Dusp3, Cfap97d1, Mpp3, Mpp2, Lsm12, G6pc3, Hdac5, Mir8101, Hrob, Atxn7l3, Ubtf, Grn, Ccdc43, Eftud2, Dnaaf19, Kif18b, Dcakd, Plekhm1, Gosr2, C130046K22Rik, Nsf, Arf2,
Mettl2, Tlk2, ENSMUSG00000099681, Cyb561, Gm9910, Kcnh6, Dcaf7, Taco1, ENSMUSG00000085255, Map3k3, Strada, Ftsj3, Psmc5, Tcam1, Ern1, Tex2, Polg2, Smurf2, Kpna2, 1810010H24Rik, Nol11, Prkca, Amz2, Arsg, Slc16a6,
Wipi1, Prkar1a, Map2k6, ENSMUSG00000087259, Slc39a11, Rpl38, Nherf1, Fdxr, Fads6, Armc7, Nt5c, Sumo2, Nup85, Gga3, Mrps7, Mif4gd, Slc25a19, Galk1, Trim65, Mrpl38, Fbf1, Rnf157, Prpsap1, Ube2o, Rhbdf2,
Jmjd6, Mettl23, Snhg20, ENSMUSG00000088529, Mir6516, Sec14l1, Septin9, Tnrc6c, Tmc6, Syngr2, Gm20708, Birc5, Socs3, Pgs1, Usp36, Lgals3bp, Cant1, Engase, Cbx2, Cbx8, Cbx4, Ccdc40, Tbc1d16, Gaa, Endov,
A930037H05Rik, Rptor, Chmp6, Baiap2, Gm11767, Cep131, Tepsin, Ndufaf8, Slc38a10, ENSMUSG00000085636, 0610009L18Rik, Actg1, Faap100, Nploc4, Oxld1, Ccdc137, Hgs, Arl16, Mrpl12, Slc25a10, ENSMUSG00000086929, Mcrip1, P4hb, Arhgdia, ENSMUSG00000102881,
Alyref, Anapc11, Pcyt2, Mafg, Pycr1, Aspscr1, Cenpx, Lrrc45, Dcxr, Gps1, Rfng, Fasn, Ccdc57, Ogfod3, Hexd, Narf, Foxk2, Wdr45b, Tbcd, Qtgal, Rab10os, Asxl2, 1110002L01Rik, Dtnb, Dnmt3a,
Dnajc27, Ncoa1, Sf3b6, Wdcp, Ubxn2a, Ldah, ENSMUSG00000112694, Rhob, Pum2, Laptm4a, Wdr35, Rdh14, Ddx1, Nbas, Trib2, ENSMUSG00000097580, Lpin1, E2f6, Pdia6, Nol10, ENSMUSG00000114024, Odc1, Gm22748, Hpcal1, Cpsf3,
ENSMUSG00000062352, Iah1, Adam17, Gm49586, Ywhaq, Gm4419, Grhl1, Klf11, Rrm2, Mboat2, Id2, Rnaseh1, Adi1, Eipr1, Cbll1, Gm29541, Bcap29, Dus4l, Cog5, Hbp1, Prkar2b, Ccdc71l, Nampt, Sypl1, Atxn7l1,
Snx13, Crppa, ENSMUSG00000091007, Arl4a, Arl4aos, Ifrd1, Gm7008, Mir1938, Dock4, Zfp277, Immp2l, Dnajb9, Mir5627, G2e3, Strn3, Ap4s1, Hectd1, Heatr5a, Dtd2, Nubpl, Arhgap5, ENSMUSG00000064663, Gm47552, Sptssa, Cfl2,
ENSMUSG00000113209, Ppp2r3c, Prorp, Ralgapa1, ENSMUSG00000046747, ENSMUSG00000092949, Mipol1, Prps1l3, Pnn, Mia2, Fbxo33, Klhl28, Togaram1, Dnaaf2, 9330151L19Rik, Gm49383, Klhdc2, Nemf, Arf6, ENSMUSG00000052673, Vcpkmt, L2hgdh, Dmac2l, Atl1, Map4k5,
Sav1, Nin, Tmx1, Frmd6, ENSMUSG00000113900, Arid4a, 3110056K07Rik, Timm9, 2700049A03Rik, Jkamp, L3hypdh, Pcnx4, Ppm1a, Hif1a, Snapc1, Wdr89, Sgpp1, Mthfd1, Gm47525, ENSMUSG00000073000, Plekhg3, Fntb, Max, Fut8, Gphn,
Gm48226, Tmem229b, Vti1b, Rdh11, Rad51b, ENSMUSG00000097729, Actn1, Gm47766, Erh, Slc39a9, Susd6, Gm47941, Srsf5, ENSMUSG00000112880, Cox16, S2bpcox16, Synj2bp, Gm17191, ENSMUSG00000091947, Med6, Dpf3, Rbm25, Psen1, Riox1, Gm26571,
Mideas, Entpd5, Bbof1, Aldh6a1, Lin52, Abcd4, Fcf1, Arel1, Acyp1, Nek9, Fos, Jdp2, Batf, Ttll5, Erg28, Angel1, Irf2bpl, Slirp, ENSMUSG00000079036, Adck1, Gm5655, Tshr, Cep128, Gtf2a1, Spata7,
Ptpn21, Zc3h14, 1700064M15Rik, Gm10433, Gm48296, Gm10432, Ttc7b, Rps6ka5, Ccdc88c, Ppp4r3a, D130020L05Rik, Golga5, Itpk1, Lyset, Moap1, Ubr7, Gm20604, Gon7, Gm28051, Syne3, Glrx5, ENSMUSG00000113722, Gskip, Papola, Vrk1,
Yy1, Gm34220, Slc25a29, Mir345, Wars1, Wdr25, Ppp2r5c, Dync1h1, Gm35558, Hsp90aa1, Gm26912, Ankrd9, Eif5, Trmt61a, Coa8, Bag5, Klc1, Zfyve21, Xrcc3, Inf2, Zbtb42, Clba1, Pacs2, Dync2i1, Cdca7l,
Gdi2, Tasor2, Asb13, Net1, Pitrm1, Pfkp, Idi1, Gm48574, Gtpbp4, Larp4b, Mtr, Heatr1, Lgals8, Ero1b, B3galnt2, Tbce, AW209491, Rala, ENSMUSG00000113528, Yae1d1, Gm48778, Stard3nl, Gm42683, Trim27, Zfp184,
Gm11280, H2bc12, H2ac12, ENSMUSG00000104608, Btn1a1, H1f4, Gm22013, Ripor2, BC005537, Acot13, Tdp2, Exoc2, ENSMUSG00000056257, Gmds, ENSMUSG00000113965, Wrnip1, Nqo2, Ripk1, Serpinb6a, Tubb2b, Psmg4, Prpf4b, ENSMUSG00000113170, Cdyl, Rpp40,
Gm48746, Fars2, Lyrm4, Rreb1, Ssr1, Riok1, Cage1, Txndc5, ENSMUSG00000114638, Eef1e1, Slc35b3, ENSMUSG00000096932, Pak1ip1, A730081D07Rik, Tmem14c, Tmem170b, Tbc1d7, Sirt5, Nol7, Ranbp9, Mcur1, Gm33195, Dtnbp1, Nup153, Tpmt,
Kdm1b, Zfp169, ENSMUSG00000053181, ENSMUSG00000097375, Ninj1, Bicd2, Ippk, Cenpp, Nol8, Iars1, Secisbp2, Sema4d, Gadd45g, Auh, Nfil3, Sfxn1, Thoc3, Simc1, Higd2a, Nop16, Cltb, Rnf44, Uimc1, Zfp346, Rab24,
Mxd3, Lman2, Grk6, Pdlim7, Ddx41, ENSMUSG00000114633, Tmed9, Caml, Ddx46, Txndc15, Pcbd2, Macroh2a1, Smad5, ENSMUSG00000098328, ENSMUSG00000098614, ENSMUSG00000098732, Gkap1, ENSMUSG00000021557, ENSMUSG00000114526, Naa35, Isca1, ENSMUSG00000089875, Platr25, ENSMUSG00000096098, Fancc,
Slc35d2, Zfp367, Gm47513, ENSMUSG00000110393, Uqcrb, Ramacl, Ptdss1, Mterf3, Zfp708, Zfp457, Zfp595, Zfp729a, ENSMUSG00000114923, Fastkd3, Mtrr, Tent4a, Srd5a1, Nsun2, Ice1, Lpcat1, Clptm1l, Slc12a7, Trip13, Brd9, Tppp,
Gm15912, Pdcd6, Sdha, Ccdc127, Zfp825, Gm49763, Gm46430, Erap1, Cast, Glrx, Slf1, 2210408I21Rik, Arrdc3, ENSMUSG00000089827, Polr3g, Mblac2, Cetn3, ENSMUSG00000097793, Gm55122, Ccnh, Rasa1, ENSMUSG00000089940, Rps23, Ssbp2, Fam151b,
Mtx3, Tent2, Homer1, Jmy, Ap3b1, Gm9776, Wdr41, Ankra2, Utp15, Tnpo1, Ptcd2, Mrps27, Mccc2, Gtf2h2, Cdk7, Slc30a5, Nln, Sgtb, Adamts6, ENSMUSG00000042590, Dimt1, Zswim6, Smim15, Depdc1b, ENSMUSG00000090358,
Il6st, Mtrex, Dhx29, Ccno, Mir449c, Cdc20b, Snx18, Mocs2, Pelo, Gm10734, Nnt, ENSMUSG00000116207, Paip1, Tmem267, 3110070M22Rik, Rpp14, Pxk, Pdhb, Kctd6, Fhit, Cep15, Gm49355, Atxn7, Slc4a7, Top2b,
Nr1d2, Rpl15, Nkiras1, Ube2e1, Rtraf, Gng2, Saysd1, Kcnk5, Dnajc9, Mrps16, Anxa7, Ppp3cb, 1810062O18Rik, Sec24c, Chchd1, ENSMUSG00000097577, Zswim8, Ndst2, Camk2g, Gm30108, Ap3m1, Adk, Kat6b, Vdac2, A430057M04Rik,
Comtd1, Lrmda, Polr3a, Zmiz1, Gm47920, Gm47921, Ppif, Anxa11, Dennd6a, Appl1, Arhgef3, Tasor, Actr8, Dcp1a, Tkt, Prkcd, Sfmbt1, Nek4, Glt8d1, Spcs1, Uqcc5, Bap1, Phf7, Gm49791, Hacl1,
Btd, Gm49387, Ankrd28, Dph3, Oxnad1, Ncoa4, Timm23, Parg, Ogdhl, Ercc6, Mapk8, Bmpr1a, Gm49032, Prxl2a, Styx, Ddhd1, Mir5131, Cnih1, Gm48933, Gmfb, Cgrrf1, ENSMUSG00000061510, Gch1, Gm49150, Wdhd1,
Socs4, Mapk1ip1l, ENSMUSG00000114977, Fbxo34, Atg14, Ktn1, Ap5m1, Exoc5, Naa30, Tep1, Gm26782, Osgep, Apex1, Pip4p1, Supt16, ENSMUSG00000097533, Chd8, Mettl3, Dad1, Abhd4, ENSMUSG00000105501, Oxa1l, Mrpl52, Lrp10, ENSMUSG00000115767,
Acin1, Slc7a8, Homez, Ppp1r3e, Pck2, Dcaf11, ENSMUSG00000053588, Psme1, Emc9, Irf9, Ipo4, Gmpr2, Nedd8, Tinf2, Gm49067, Rabggta, Dhrs1, Nop9, Parp4, Cpap, Mphosph8, Btf3-ps18, Zmym5, 2410022M11Rik, Zmym2,
Cryl1, Ift88, Xpo4, Lats2, Gm49361, Sap18, Mir3077, Ska3, Mrpl57, Micu2, ENSMUSG00000097303, Rcbtb1, Mipep, Mipepos, Sacs, Kpna3, Spryd7, Dleu2, Gm37820, Rnaseh2b, Pinx1, Zfp395, Gm48449, Elp3, Pbk,
Esco2, Ccdc25, Bnip3l, Kctd9, Cdca2, R3hcc1, Chmp7, ENSMUSG00000114446, Bin3, 9930012K11Rik, Slc39a14, Polr3d, Mir320, Nudt18, Xpo7, Fndc3a, Itm2b, Lrrc63, Lcp1, Zc3h13, Cog3, Tpt1, Gm4285, Gtf2f2, Akap11,
Vwa8, Rgcc, Elf1, Sugt1, Diaph3, Tdrd3, Pibf1, Dis3, Klf5, ENSMUSG00000088971, Cln5, Fbxl3, Mycbp2, Pou4f1, Obi1, Rbm26, Tgds, Gpr180, Abcc4, Dnajc3, Rap2a, Ipo5, Dock9, Ggact, 4930594M22Rik,
Tmtc4, Rimoc1, Gm2093, Prkaa1, Ttc33, ENSMUSG00000087532, Wdr70, Nup155, Cplane1, Lmbrd2, Skp2, Dnajc21, Brix1, Rad1, Gm10389, Tars1, Sub1, Mtmr12, Golph3, 1810049J17Rik, Retreg1, Zfp622, Otulin, Dap, Ropn1l,
Gm49208, Cct5, Atpsckmt, Mtdh, Rpl30, ENSMUSG00000115685, Rida, Pop1, Stk3, Vps13b, Spag1, Ankrd46, Gm34529, Rrm2b, Ubr5, Gm49312, Klf10, Atp6v1c1, Slc25a32, Dcaf13, Eif3e, Emc2, Gm10373, Eny2, Nudcd1,
Eif3h, Utp23, Med30, Dscc1, Deptor, Mtbp, Mrpl13, Tbc1d31, 9130401M01Rik, Zhx1, Gm29394, Atad2, Fam91a1, Tmem65, Rnf139, Gm49356, Ndufb9, Tatdn1, Mtss1, Sqle, Washc5, Nsmce2, Trib1, Cyrib, Asap1,
Efr3a, Phf20l1, Ndrg1, ENSMUSG00000091412, ENSMUSG00000116289, St3gal1, Peg13, Trappc9, Chrac1, Ago2, ENSMUSG00000099958, Ptp4a3, 4933427E11Rik, Jrk, Them6, Ly6e, Top1mt, Zc3h3, Eef1d, Tigd5, Pycr3, Gfus, Zfp623, Iqank1, Scrib,
Puf60, Plec, Parp10, Grina, Gpaa1, Cyc1, Hgh1, Hsf1, Bop1, Fbxl6, Slc52a2, Adck5, Cpsf1, Tonsl, Zftraf1, Ppp1r16a, Gpt, Slc33a2, Lrrc14, Recql4, C030006K11Rik, Arhgap39, Zfp251, Zfp7, Gm49527,
Zfp647, 1110038F14Rik, Rbfox2, Txn2, Eif3d, Ift27, Tst, Gm36738, Mfng, ENSMUSG00000084864, Pdxp, Nol12, Triobp, Gcat, Galr3, Micall1, Polr2f, 1700088E04Rik, Gm10863, Pla2g6, Maff, Tmem184b, Kdelr3, Gtpbp1, Sun2,
Gm16576, Cbx6, Npcd, Syngr1, Tab1, Rps19bp1, Mrtfa, Xpnpep3, St13, L3mbtl2, Rangap1, Tef, Gm17597, Aco2, Phf5a, Polr3h, Pmm1, Xrcc6, Desi1, Snu13, Ccdc134, Cenpm, Smdt1, Gm20324, Gm29019,
Arfgap3, Pacsin2, Tspo, Samm50, Parvg, Phf21b, Nup50, Siral2, Atxn10, Ppara, Ttc38, Trmu, Gm49548, Brd1, Creld2, Alg12, Pim3, Selenoo, Tubgcp6, Hdac10, Mapk11, Dennd6b, Sco2, Yaf2, Zcrb1,
Pphln1, Prickle1, Pus7l, Irak4, Scaf11, Slc38a2, Gm38144, Pced1b, Rpap3, Rapgef3, Asb8, Ccnt1, ENSMUSG00000091050, Cacnb3, Ddx23, Rnd1, Fkbp11, Arf3, Gm49437, ENSMUSG00000116506, Rhebl1, Gm49442, Lmbr1l, 4930578M01Rik, Tuba1c,
Troap, Gm34284, Dnajc22, Spats2, Mcrs1, 1700120C14Rik, Prpf40b, Nckap5l, Bcdin3d, Racgap1, Smarcd1, Cox14, Cers5, Lima1, Gm49494, Dip2b, Atf1, Letmd1, ENSMUSG00000097827, Csrnp2, Tfcp2, Smagp, Acvr1b, Tamalin, A330009N23Rik,
Nr4a1, Eif4b, Spryd3, Soat2, Zfp740, Rarg, Slc61a1, Espl1, Gm49479, Tarbp2, ENSMUSG00000052414, Atf7, Hnrnpa1, Copz1, Zfp263, ENSMUSG00000005983, Ift38, ENSMUSG00000103481, Trap1, Tfap4, Pam16, Coro7, Dnaja3, Nmral1, Hmox2,
Cdip1, Nudt16l1, Gm16861, Rogdi, Glyr1, Ubn1, Nagpa, Alg1, Eef2kmt, Mettl22, Pmm2, Tmem186, Carhsp1, Usp7, Hapstr1, Nubp1, Dexi, Clec16a, Socs1, Rmi2, Litaf, Snn, Txndc11, Zc3h7a, Rsl1d1,
2610020C07Rik, Gspt1, Mir1945, Snx29, Parn, Bfar, Pphln1-ps1, Rrn3, Mpv17l, Pdxdc1, Abcc1, Ube2v2, Spidr, Yars2, Dnm1l, Ppm1f, Mapk1, Ypel1, 2610318N02Rik, Mir130b, Mir301b, Sdf2l1, Ccdc116, Ydjc, Hic2,
Gm49573, Tmem191, Lztr1, Smpd4, Ccdc74a, Klhl24, Parl, Abcc5, Eif2b5, Abcf3, Gm15760, Alg3, Eef1akmt4, Eef1ece2, Psmd2, Eif4g1, Polr2h, Magef1, Vps8, Tmem41a, Senp2, Etv5, Dnajb11, Tbccd1, Rfc4,
ENSMUSG00000116733, Il1rap, Opa1, Hes1, Atp13a3, Tmem44, Bdh1, Gm15743, Dlg1, Ncbp2, Ncbp2as2, Senp5, Nrros, Wdr53, Fbxo45, Rnf168, Pcyt1a, Tfrc, Tnk2, Rubcn, Fyttd1, Lrch3, Lmln, Snx4, Zfp148,
1700007L15Rik, Heg1, Umps, Gm15829, Ccdc14, Sec22a, Slc49a4, Hspbap1, Fam162a, Mix23, Eaf2, Golgb1, Gm49599, Polq, Rabl3, Gtf2e1, Ndufb4, Lrrc58, Timmdc1, Poglut1, Tmem39a, 4932412D23Rik, Ccdc191, Qtrt2, Zdhhc23,
Naa50, Atp6v1a, Rmp64, Atg3, Slc35a5, Abhd10, Bbx, ENSMUSG00000022639, Nfkbiz, Zbtb11, Trmt10c, Tfg, Tomm70a, Nit2, ENSMUSG00000097876, Tbc1d23, Cmss1, Cpox, Cldnd1, Riox2, Chmp2b, D16Ertd472e, Mrpl39, Hemk2, Rwdd2b,
Usp16, Sod1, Urb1, Cfap298, ENSMUSG00000116607, Paxbp1, 4931406G06Rik, Il10rb, Ifnar1, Gart, Donson, Gm10785, Atp5po, ENSMUSG00000087190, Mrps6, Slc5a3, Gm49711, Setd4, Chaf1b, Mx2, Prdm15, C2cd2, Zbtb21, A630089N07Rik, ENSMUSG00000023795,
Scaf8, Tfb1m, 1700102H20Rik, 3300005D01Rik, Snx9, Synj2, Tulp4, Dynlt1a, Dynlt1f, Rsph3b, Gm49719, Tagap1, ENSMUSG00000023809, Tagap, Rsph3a, Gm1604a, Rnaset2a, Gm49673, Cep43, Mpc1, T2, Qki, Prkn, Pacrg, Agpat4,
Map3k4, 4732491K20Rik, Acat2, Wtap, Wdr27, 1600012H06Rik, Pdcd2, Riok2, Gm53028, Lnpep, Zfp53, Gm50433, Gm7072, Zfp40, Zfp213, Hcfc1r1, Thoc6, Pkmyt1, ENSMUSG00000117488, Pdpk1, Atp6v0c, Tbc1d24, Ccnf, Abca3, Abca17,
Eci1, E4f1, Pgp, Tsc2, Nthl1, Noxo1, Gfer, Tbl3, Rps2, Snora64, Snora78, ENSMUSG00000090101, Ndufb10, Meiob, Hagh, Fahd1, Spsb3, Nubp2, Mapk8ip3, Jpt2, Ift140, Cramp1, Telo2, Clcn7, Uqcc4,
Unkl, Ube2i, Lmf1, Ciao3, Metrn, Jmjd8, Stub1, Wdr90, Mcrip2, Pigq, Capn15, 1700022N22Rik, Rab11fip3, Axin1, Arhgdig, Neurl1b, Dusp1, Ergic1, Atp6v0e, Crebrf, Bnip1, Gm17382, Kifc5b, Cuta, Mir3083,
Zbtb9, Gm50253, Ggnbp1, Bak1, Itpr3, Uqcc2, Lemd2, BC004004, Mtch1, ENSMUSG00000117575, Pim1, Cmtr1, Ccdc167, ENSMUSG00000117434, Zfand3, Gm50019, Btbd9, Gm50240, Abcg1, Wdr4, Gm50103, Ndufv3, Gm50108, Cbs, U2af1,
Sik1, Hsf2bp, Rrp1b, Pdxk-ps, Brd4, Gm26549, Akap8l, Wiz, ENSMUSG00000084600, Cyp4f13, Cyp4f41-ps, Zfp472, Zfp81, Adamts10, Cenpq, Mmut, Supt3, Spats1, Slc35b2, Hsp90ab1, Slc29a1, Gm25008, F630040K05Rik, Vegfa, Mrps18a,
Gtpbp2, Polh, Xpo5, Polr1c, Yipf3, Lrrc73, Abcc10, Zfp318, Dnph1, Srf, Cul7, Rrp36, Mea1, Klhdc3, Cnpy3, Pex39, Tbcc, Ubr2, Trerf1, Mrps10, Taf8, Ccnd3, Gm20517, Bysl, Med20,
Tomm6, Tomm6os, Frs3, Gm21981, Foxp4, Mocs1, Gm20540, Tbc1d5, Rab5a, Sgo1, Yju2, Gm16712, Mpnd, Sh3gl1, Ubxn6, Tnfaip8l1, Mydgf, Ticam1, Uhrf1, Kdm4b, Ptprs, Safb2, Safb, Rpl36, Lonp1,
Ndufa11, Vmac, Dus3l, Mllt1, Clpp, Alkbh7, Slc25a23, Trip10, Fbxl17, Vapa, Rab31, Ppp4r1, Ralbp1, ENSMUSG00000117335, Ankrd12, Washc1, Rab12, Zbtb14, ENSMUSG00000073374, Tgif1, Smchd1, Spdyaos, Wdr43, ENSMUSG00000117637, Ypel5,
Lclat1, Spast, Yipf4, Ttc27, Fam98a, Fez2, Strn, Heatr5b, Gpatch11, Eif2ak2, Cebpz, Ndufaf7, Atl2, Gemin6, ENSMUSG00000117375, Thumpd2, Mta3, Zfp36l2, Thada, Lrpprc, Ppm1b, 1110020A21Rik, Srbd1, Socs5, Mcfd2,
Calm2, Msh2, Mettl4, 2700099C18Rik, Gm1976, Gm20939, Crem, Cul2, Mtpap, Zfp438, Arhgap12, Epc1, Mir1893, Gm28529, Rab18, Ccny, Thoc1, Usp14, Esco1, Snrpd1, Rbbp8, Gm50069, Rmc1, Npc1, Cabyr,
Osbpl1a, Ss18, Taf4b, Mapre2, Zfp397, Zfp24, Rprd1a, Fhod3, ENSMUSG00000054745, Pik3c3, Slc25a46, ENSMUSG00000092124, Sap130, Polr2d, Gm26533, Iws1, Map3k2, Wdr36, Epb41l4aos, Gm23639, Srp19, Fam13b, Brd8, Kif20a, Cdc25c,
ENSMUSG00000097755, Egr1, Etf1, Hspa9, Sil1, Gm50149, Snhg4, Paip2, Gm50163, Cystm1, Ankhd1, Sra1, Slc35a4, Apbb3, Wdr55, Hars1, Hars2, Zmat2, Diaph1, Fchsd1, Gnpda1, Nr3c1, Lars1, Tcerg1, Trim36,
ENSMUSG00000103616, Ccdc112, Fem1c, Commd10, ENSMUSG00000117588, Dtwd2, Gm16283, Dmxl1, Tnfaip8, Srfbp1, Snx24, Prrc1, Slc12a2, Rbm22, Rps14, Tcof1, Hmgxb3, Slc26a2, Ppargc1b, Csnk1a1, Pcyox1l, Grpel2, 1500015A07Rik, Fbxo38, Spink10,
Napg, Txnl1, Wdr7, Nars1, Malt1, Lman1, Pmaip1, Chmp1b, Gm50169, Impa2, Afg3l2, Prelid3a, Psmg2, Cep76, Ptpn2, Seh1l, Gm26910, Cep192, 4930549G23Rik, Rnmt, Mims1, Tcf4, 4930503L19Rik, Stard6, Poli
